Organism: Mus musculus
Source: Enrichr library Allen Brain Atlas
Set type: genes expressed above or below the brain average in a brain structure
Resource: http://www.brain-map.org/

Up-regulated or higher (301):
Zeb2, Psma1, Acsl4, Gnao1, Ifngr2, Stim2, Pfn1, P2rx7, Clstn2, Ogfrl1, Grik4, Bok, Sh3gl1, C9ORF3, Thbs3, Kctd4, Mrpl11, Lman2l, Uhrf2, Galnt17, Rnft2, Recql4, Epha7, Chrd, Zdhhc23,
Smoc2, Gmppa, Ippk, Snta1, Ptov1, Tdo2, Rps6kl1, Ip6k2, Col4a2, Abi1, Camk1d, Rbm22, Foxn2, ZNF189, Zfp277, Slc9a4, Cpt1c, Fgf13, Asphd2, Morc3, Fam13c, St7, Lrrn2, Socs2, Clvs2,
Ubxn4, Ptprg, Cyp7b1, Ptp4a2, Chst11, Pcgf6, Atp13a3, Tmem106b, Ust, Mas1, KIAA0247, Crlf1, Ipo13, Arl15, Clock, Cbl, Trps1, Gale, Mfap3, Rabgap1l, Iyd, Rchy1, Arhgef26, Slc9a2, Dyrk1a,
Tmem9b, Tns3, Mgat4c, Nr3c2, Dnajc16, Sfswap, Ca12, Tmed9, Pip5k1b, Septin9, Lpl, Efna3, Pdlim5, Habp2, Mrtfa, Cebpa, Klhl26, Raver2, Kctd12, Ccbe1, Txnl4b, Tnrc6c, Gse1, Crim1, Htr4,
Dcc, Cpa3, C19ORF52, Ccdc85a, Cdc42se2, Prlr, Nvl, Phyh, Hnrnpab, Lnx1, Cpne4, Actr3, Bace2, Rpl22, Tomm34, Spns2, Ahcyl2, Prkag2, Vamp2, Rnf182, Islr2, Zap70, Mmgt1, Tmem131l, Lyst,
Ankrd46, Nars2, St6galnac2, Nr4a3, C18ORF8, Dock4, Traip, Fyn, Crispld1, C21ORF91, Ehd3, Nectin3, Zfp609, Shisa6, Fbxo11, Colgalt1, Zhx2, Olfml2b, Hdac1, Chst2, Slc6a15, Sema3e, Aqp11, Echdc2, Auts2,
Tead1, Ensa, Ezh1, Zbtb20, Crls1, Ppib, Golga2, Ptpra, Arhgap39, Btbd9, Dnaja4, Foxk1, Tent4b, Son, Sgip1, Nt5dc3, Mindy3, Dock10, Arsb, Arpc5, Stc2, Rxfp3, Ern2, Cdh9, Ngf,
Itga7, Ppfia2, Npy2r, Wnt7b, Dsp, Tor1a, Arf3, Kcng3, Vps26c, Dhx33, Ccnd2, Gnaq, Mtmr12, Siral2, Pcdh20, Pex7, Thsd4, Cnih2, Ak4, Nsmce3, Nhsl1, Zer1, Rlf, Wfdc2, Tle1,
Rasl11a, Gnptab, Slc25a29, Frzb, Tgfb2, Cd109, Hes1, Itgbl1, Zxdc, Il1r1, Zmym4, Cog4, Pmm1, Zfc3h1, Zhx3, Mapk7, Flrt3, Dcakd, Tnfrsf25, Sipa1l3, Kbtbd2, Rab3ip, Tfr2, Tmem8b, Slc36a2,
Prss35, Foxg1, Atp6v0a1, Arid1b, Trp73, Dennd2b, Kcnj13, Akap13, Slc44a5, Orai2, Arpc4, Pkp2, Eif4e3, Kpna3, Rnf128, Homer3, Mgat4a, Neu1, Cdc26, Anxa7, Agap3, Ube2g2, Telo2, Fam162a, Anxa11,
Gabra2, Slc4a7, Dlat, Arhgef25, Btbd3, Borcs5, Srsf6, Trhde, Iqcj, Tada1, Dars1, Pabpc1, Rps7, Tnfaip8l3, Kctd6, Gabra5, Rpusd3, Calhm5, Cttn, Epha4, Fgfr1op2, Fat4, Mrps34, KIAA2022, Dr1,
Zfp706, Mylk3, Tsc2, Iqgap2, Popdc1, Laptm4a, Rerg, Nrp1, Mgat4b, Kcnj6, Sh3bp5, Spink8, Myo5b, Tpst1, Dnase1l2, Col4a1, Lats2, Ncor1, Ak5, Slc39a6, Nop58, Wfikkn2, Unc5c, Flad1, Elk1,
Mmd2

Down-regulated or lower (300):
Abca2, Abcc12, Abhd4, Acap1, Acsbg1, Adam11, Adamts2, Adamts5, Adamtsl2, Adcy7, Adgrg2, Adora3, Adss1, Akap12, Aldh1a2, Alms1, Ampd3, Amy2b, Angptl3, Ankfn1, Ankrd34b, Ankrd34c, Apc2, Arhgap36, Arhgef10l,
Arhgef15, Arhgef40, Arl10, Asb15, Asb9, Astn2, Atoh1, Bbox1, Bcl2, Blvra, Bmp10, Bpi, Brca1, C17ORF74, C3ORF67, Cacna1g, Cacna2d2, Cacng4, Catsper2, Catsper3, Ccl1, Ccl17, Ccr6, Cd180, Cdc42ep3,
Cdh18, Cdh7, Cdhr3, Cdk18, Cdkn1a, Cds1, Cdyl2, Cer1, Chrm2, Chrna4, Clcn5, Cngb3, Cntn6, Col16a1, Col24a1, Coro6, Cpne3, Crhr1, Cryba2, Ctnna3, Cyp39a1, Cyp7a1, Dbp, Dct, Dennd2c,
Deptor, Cit, Disp1, Dmbx1, Dnlz, Dtx1, Ebi3, Ehd4, Elmo1, Erg, Esyt1, Ethe1, Evl, F2rl2, FAM205A, Fam20c, Fbxo3, Fgf14, Fgf23, Fgfr3, Fhod3, Fign, Fkbp6, Frs3, G6pdx,
Gabra3, Gabrq, Gal, Galnt12, Galnt13, Gbx2, Ghr, Ghrh, Gimap8, Gipc2, Glra1, Gltp, Gpr139, Gpr153, Gpr6, Gpx3, Gpx5, Grb10, Gria4, Grm3, Grm8, Grtp1, Gtf2ird1, Gucy1a1, Hcn2,
Hes3, Hes7, Hhatl, Hjurp, Hlx, Hmgb4, Hoxb13, Hoxb6, Hoxc6, Hrh1, Hs6st2, Hsf4, Ier3, Igsf9b, Il17rb, Irx2, Isl1, Isoc1, Itga10, Itih3, Kazn, Kcnh2, Kcnh8, Kcnt1, Kctd8,
Kctd9, Klhl1, Klhl14, Klhl25, Lctl, LGALS9B, Lgr5, Lhfpl3, Lhx5, Lims1, LOC81691, Lpin1, Lrig1, Lrrc27, Mab21l1, Mapk6, Ebf3, Mboat1, Mcf2, Meis2, Meox2, MGC50722, Mid2, Minar1, Mmrn2,
Mvk, Myh14, Myo10, Myot, Nap1l5, Nlrc4, Nme5, Noc3l, Myc, Nova1, Ntm, Ntrk1, Nts, Nudt4, Nxph4, Nynrin, Oat, Odf4, Olfm2, P2ry1, P2ry14, Pacsin3, Padi4, Paip2b, Pbx3,
Pcdha7, Penk, Pglyrp1, Phactr4, Phox2a, Pigz, Pik3c2b, Pilra, Pip5kl1, Pkmyt1, Plaat1, Plcb4, Plcd4, Plcxd2, Podxl2, Pou5f2, Ppp3r2, Prokr2, Prr5l, Prrx2, Ptchd1, Pym1, Rabif, Rap2c, Rasa4,
Rasgrp2, Rbms1, Rcan2, Rec8, Ret, Rgs17, Rgs6, Rims3, Rassf4, Rinl, Rnd1, Rps6ka1, S100b, Samd11, Samd4, Scg2, Scpep1, Sdsl, Selp, Sema3a, Septin4, SERPINB1, Sesn3, Sftpc, Spp1,
Sgpp2, Sh2d1b1, Shh, Shisal2b, Skap1, Slc10a4, Slc12a3, Slc17a6, Slc18a3, Slc22a2, Slc25a15, Slc39a14, Slc6a11, Slc6a9, Slc8a3, Sorcs1, Spag11b, Susd2, Sv2c, Syt2, Syt4, Tacr3, TAS2R41, Tbc1d4, Tcf21,
Polk, Tfap2d, Tfpi, Tgfb1, Thtpa, Tmem163, Tmem65, Tpbg, Tpo, Traf5, Trim66, Tshz2, Tspan32, Ttc39a, Txndc17, Unc45b, Utrn, Vat1, Vat1l, Vegfb, Vwa5b2, Whrn, Wt1, Yars2, Zdhhc22

Set: Field CA3, pyramidal layer
